Relations of Homo sapiens CAMKV in curated interaction databases, through Pathway Commons

CAMKV interacts with ACIN1 (IntAct/BioGRID) [PMID 28514442, 32707033, 33961781]; AFF1 (IntAct/BioGRID) [PMID 28514442, 33961781]; AFF4 (IntAct/BioGRID) [PMID 28514442, 33961781]; AGRN (IntAct/BioGRID) [PMID 28514442, 33961781]; AHCYL1 (IntAct/BioGRID) [PMID 28514442, 32707033, 33961781]; AHCYL2 (IntAct/BioGRID) [PMID 28514442, 32707033, 33961781]; AP3B1 (IntAct/BioGRID) [PMID 28514442, 32707033, 33961781]; AP3D1 (IntAct/BioGRID) [PMID 32707033]; AP3M1 (IntAct/BioGRID) [PMID 28514442, 33961781]; AP3M2 (IntAct/BioGRID) [PMID 28514442, 33961781]; APP (BioGRID) [PMID 21832049]; ARIH1 (IntAct/BioGRID) [PMID 28514442, 33961781]; ARMC1 (BioGRID) [PMID 26186194, 33961781]; ARRB2 (IntAct/BioGRID) [PMID 32707033]; BCLAF1 (BioGRID) [PMID 33961781]; BRD2 (IntAct/BioGRID) [PMID 28514442, 32707033, 33961781]; BRD3 (IntAct/BioGRID) [PMID 28514442, 33961781]; BRD4 (IntAct/BioGRID) [PMID 28514442, 32707033, 33961781]; C1orf35 (IntAct/BioGRID) [PMID 32707033]; CD44 (IntAct/BioGRID) [PMID 28514442, 33961781]; CD6 (BioGRID) [PMID 33961781]; CFTR (IntAct) [PMID 35156780]; CHD9 (IntAct/BioGRID) [PMID 28514442, 33961781]; COL18A1 (BioGRID) [PMID 33961781]; COPS5 (IntAct/BioGRID) [PMID 21145461].
CAMKV interacts with CSNK2B (IntAct/BioGRID) [PMID 32707033]; CWC22 (IntAct/BioGRID) [PMID 28514442, 32707033, 33961781]; CWC27 (IntAct/BioGRID) [PMID 32707033]; DGUOK (IntAct/BioGRID) [PMID 26186194, 28514442, 33961781]; DKC1 (IntAct/BioGRID) [PMID 32707033]; DNAAF2 (IntAct/BioGRID) [PMID 26186194, 28514442, 33961781]; DTD1 (BioGRID) [PMID 33961781]; EAF1 (IntAct/BioGRID) [PMID 28514442, 32707033]; EIF1AD (BioGRID) [PMID 33961781]; ELL (IntAct/BioGRID) [PMID 28514442, 33961781]; EPB41L2 (IntAct/BioGRID) [PMID 32707033]; EPB41L5 (IntAct/BioGRID) [PMID 28514442]; FAM114A2 (BioGRID) [PMID 33961781]; FARP1 (IntAct/BioGRID) [PMID 32707033]; FKBP5 (IntAct/BioGRID) [PMID 32707033]; FNTB (BioGRID) [PMID 33961781]; GGH (IntAct/BioGRID) [PMID 32707033]; GLG1 (IntAct/BioGRID) [PMID 32707033]; GPALPP1 (IntAct/BioGRID) [PMID 32707033]; GPATCH8 (IntAct/BioGRID) [PMID 28514442, 32707033, 33961781]; GPC1 (IntAct/BioGRID) [PMID 28514442, 32707033, 33961781]; GPC3 (IntAct/BioGRID) [PMID 28514442, 33961781]; GPC4 (IntAct/BioGRID) [PMID 28514442, 32707033, 33961781]; GPC6 (IntAct/BioGRID) [PMID 28514442, 33961781]; GPM6A (BioGRID) [PMID 33961781].
CAMKV interacts with HADHA (IntAct/BioGRID) [PMID 32707033]; HADHB (IntAct/BioGRID) [PMID 32707033]; HAX1 (IntAct/BioGRID) [PMID 26186194, 28514442, 33961781]; HSP90AA1 (IntAct/BioGRID) [PMID 22939624, 32707033]; HSP90AB1 (IntAct) [PMID 22939624]; HSPG2 (BioGRID) [PMID 33961781]; JCAD (IntAct/BioGRID) [PMID 32707033, 33961781]; JPH1 (IntAct/BioGRID) [PMID 28514442, 32707033, 33961781]; KLHL7 (BioGRID) [PMID 33961781]; LAMC1 (IntAct/BioGRID) [PMID 32707033]; MAPT (IntAct) [PMID 35063084]; MDK (IntAct/BioGRID) [PMID 32707033]; MLLT1 (IntAct/BioGRID) [PMID 28514442, 33961781]; MLLT3 (IntAct/BioGRID) [PMID 28514442, 33961781]; NAF1 (IntAct/BioGRID) [PMID 28514442, 32707033]; NOLC1 (IntAct/BioGRID) [PMID 28514442, 32707033, 33961781]; NOS1AP (IntAct/BioGRID) [PMID 28514442]; NRP1 (IntAct/BioGRID) [PMID 32707033]; NRXN3 (IntAct/BioGRID) [PMID 28514442, 33961781]; NT5E (BioGRID) [PMID 33961781]; NUFIP1 (IntAct/BioGRID) [PMID 26186194, 28514442, 33961781]; OSBPL8 (IntAct/BioGRID) [PMID 32707033]; PDCD2 (BioGRID) [PMID 33961781]; PIP4K2C (IntAct/BioGRID) [PMID 28514442, 33961781]; PKN2 (IntAct/BioGRID) [PMID 28514442, 33961781].
CAMKV interacts with PNISR (IntAct/BioGRID) [PMID 28514442, 32707033, 33961781]; PNN (IntAct/BioGRID) [PMID 28514442, 32707033, 33961781]; POLR1G (IntAct/BioGRID) [PMID 32707033]; PRICKLE3 (IntAct/BioGRID) [PMID 28514442, 33961781]; RIT1 (IntAct/BioGRID) [PMID 28514442, 33961781]; RNPS1 (IntAct/BioGRID) [PMID 28514442, 32707033, 33961781]; SAP18 (IntAct/BioGRID) [PMID 32707033]; SART1 (IntAct/BioGRID) [PMID 32707033]; SDC1 (IntAct/BioGRID) [PMID 32707033, 33961781]; SDC2 (IntAct/BioGRID) [PMID 28514442, 32707033, 33961781]; SDC4 (BioGRID) [PMID 33961781]; SPEN (IntAct/BioGRID) [PMID 28514442, 33961781]; SQSTM1 (IntAct/BioGRID) [PMID 32707033]; SRRM2 (IntAct/BioGRID) [PMID 28514442, 32707033, 33961781]; SUGT1 (IntAct/BioGRID) [PMID 32707033]; SYT2 (BioGRID) [PMID 33961781]; TCEA2 (IntAct/BioGRID/HPRD) [PMID 16169070]; TCOF1 (IntAct/BioGRID) [PMID 28514442, 32707033, 33961781]; TGFBR3 (IntAct/BioGRID) [PMID 28514442, 33961781]; THRAP3 (IntAct/BioGRID) [PMID 28514442]; TINAGL1 (BioGRID) [PMID 33961781]; TMEFF1 (IntAct/BioGRID) [PMID 32707033]; TMEM160 (BioGRID) [PMID 33961781]; TMEM182 (BioGRID) [PMID 33961781]; TNRC18 (IntAct/BioGRID) [PMID 28514442, 33961781].
CAMKV interacts with TTC7A (IntAct/BioGRID) [PMID 28514442, 33961781]; UBTF (IntAct/BioGRID) [PMID 28514442, 33961781]; USP9X (IntAct/BioGRID) [PMID 32707033]; VANGL1 (BioGRID) [PMID 33961781]; YES1 (BioGRID) [PMID 33961781]; ZC3H14 (IntAct/BioGRID) [PMID 28514442, 33961781]; ZC3H18 (IntAct/BioGRID) [PMID 28514442, 32707033, 33961781]; ZCCHC10 (IntAct/BioGRID) [PMID 32707033]; ZRANB2 (IntAct/BioGRID) [PMID 32707033]; ZSCAN5A (BioGRID) [PMID 33961781].